Tay-Sachs disease
Rattus norvegicus, Alliance of Genome Resources disease annotations

A GM2 gangliosidosis that is characterized onset in infancy of developmental retardation, followed by paralysis, dementia and blindness, with death in the second or third year of life and has material basis in homozygous or compound heterozygous mutation in the alpha subunit of the hexosaminidase A gene (HEXA) on chromosome 15q23.

Identifier: DOID:3320
Synonyms: amaurotic familial idiocy; B variant GM2 gangliosidosis; deficiency disease hexosaminidase A; Gangliosidosis G(M2), Type I; Gangliosidosis, GM2, type I (B variant); GM2-GANGLIOSIDE ACCUMULATION
Parent terms: is a GM2 gangliosidosis
Child terms with annotated genes: GM2 gangliosidosis, AB variant (1)
Evidence codes: IEA electronic annotation

Associated genes (1):
- Hexa (hexosaminidase subunit alpha): implicated via orthology, IEA based on HEXA (Hsa), Hexa (Mmu)

Further genes annotated to more specific terms (1):
- Gm2a (ganglioside GM2 activator)
